FKBP11
Homo sapiens, miEAA, NPInter mature

microRNAs (13):
- hsa-miR-103a-2-5p
- hsa-miR-127-5p
- hsa-miR-15b-5p
- hsa-miR-195-3p
- hsa-miR-371a-3p
- hsa-miR-423-5p
- hsa-miR-455-3p
- hsa-miR-495-3p
- hsa-miR-497-3p
- hsa-miR-503-3p
- hsa-miR-5688
- hsa-miR-665
- hsa-miR-6835-3p
